Organism: Caenorhabditis elegans
Source: Alliance of Genome Resources curated wild-type expression

Genes expressed here (3):
- egl-18 (Putative transcription factor egl-18): (Nematoda Life Stage, in situ reporter) PMID:11532911
- elt-6 (Transcription factor elt-6): (Nematoda Life Stage, in situ reporter) PMID:11532911
- ten-1 (EGF-like domain-containing protein;Teneurin-1;Tox-GHH domain-containing protein): (Nematoda Life Stage, in situ reporter) PMID:15936327

Structure: ABprpppapap
embryonic cell
Identifier: WBbt:0006686
Parent terms: is a embryonic cell
